Organism: Xenopus tropicalis
Source: Gene Ontology annotations
Aspect: biological process
Evidence codes: IEA electronic annotation

Genes annotated directly (1):
- foxn4 (forkhead box N4): acts upstream of or within, IEA

GO term: atrioventricular canal development
The progression of the atrioventricular canal over time, from its formation to the mature structure. The atrioventricular canal is the part of the heart connecting the atrium to the cardiac ventricle.
Identifier: GO:0036302
Parent terms: is a animal gross anatomical part developmental process; part of heart development
